Compound: Vidarabine
Species: Homo sapiens
Database: DSigDB
Evidence: approved drug, ChEMBL activity

Targets (1):
- GMNN (geminin DNA replication inhibitor): Potency 7307.8 nM
